Organism: Mus musculus
Source: Mouse Genome Informatics, Mammalian Phenotype annotations of single-gene genotypes

Genes whose perturbation gives this phenotype (17):
- Dlx5 (distal-less homeobox 5): Dlx5<tm1Jlr>/Dlx5<tm1Jlr> PMID:10433912; Dlx5<tm1Levi>/Dlx5<tm1Levi> PMID:12142028
- Eya1 (EYA transcriptional coactivator and phosphatase 1): Eya1<bor>/Eya1<bor> PMID:10072433; Eya1<tm1Rilm>/Eya1<+> PMID:16916509; Eya1<bor>/Eya1<bor> PMID:18678597; 1 more
- Fgf3 (fibroblast growth factor 3): Fgf3<tm1Mrc>/Fgf3<tm1Mrc> PMID:17855431; Fgf3<tm1.1Sms>/Fgf3<tm1.1Sms> PMID:17855431
- Gata3 (GATA binding protein 3): Gata3<tm1Gsv>/Gata3<tm1Gsv> PMID:11135239; Gata3<tm2Gsv>/Gata3<tm2Gsv> PMID:11135239
- Gbx2 (gastrulation brain homeobox 2): Gbx2<tm1.1Mrt>/Gbx2<tm1.1Mrt> PMID:15829521
- Lmo4 (LIM domain only 4): Lmo4<tm1Gan>/Lmo4<tm1Gan> PMID:19913004
- Nog (noggin): Nog<tm1Amc>/Nog<tm1Amc> PMID:20063299
- Pax2 (paired box 2): Pax2<tm1Pgr>/Pax2<tm1Pgr> PMID:15242798; Pax2<tm1Pgr>/Pax2<+> PMID:16916509
- Pax3 (paired box 3): Pax3<Sp>/Pax3<Sp> PMID:5912439
- Pou3f4 (POU domain, class 3, transcription factor 4): Pou3f4<tm1Cren>/Y PMID:10407036; Pou3f4<sdl>/Pou3f4<sdl> PMID:23606368
- Ror1 (receptor tyrosine kinase-like orphan receptor 1): Ror1<tm1Ymi>/Ror1<tm1Ymi> PMID:27162350
- Six1 (sine oculis-related homeobox 1): Six1<tm1Mair>/Six1<+> PMID:16916509
- Slc25a13 (solute carrier family 25 (mitochondrial carrier, adenine nucleotide translocator), member 13): Slc25a13<hspn>/Slc25a13<hspn> PMID:29301908
- Slc26a4 (solute carrier family 26, member 4): Slc26a4<pdsm>/Slc26a4<pdsm>
- Sox2 (SRY (sex determining region Y)-box 2): Sox2<ysb>/Sox2<ysb> PMID:15846349; Sox2<lcc>/Sox2<lcc> PMID:15846349
- Vangl2 (VANGL planar cell polarity 2): Vangl2<tm2.2Mdea>/Vangl2<tm2.2Mdea> PMID:23986237
- Zeb1 (zinc finger E-box binding homeobox 1): Zeb1<Tw>/Zeb1<Tw> PMID:21980308; Zeb1<tm1.1Ajg>/Zeb1<tm1.1Ajg> PMID:21980308

Phenotype: decreased cochlea coiling
a reduction in cochlear coiling or number of turns; in wild-type mice, the cochlea most commonly exhibits one and three-fourth turns
Identifier: MP:0003148
Synonyms: reduced cochlear coiling
Parent terms: is a abnormal cochlea morphology
